platelet alpha granule lumen (GO:0031093)
Homo sapiens, miEAA, GO Annotations indirect mature

microRNAs (1122):
hsa-miR-6895-3p, hsa-miR-548f-3p, hsa-miR-6768-5p, hsa-miR-129-1-3p, hsa-miR-143-5p, hsa-miR-548e-3p, hsa-miR-324-5p, hsa-miR-628-3p, hsa-miR-25-3p, hsa-miR-6722-3p, hsa-miR-603, hsa-miR-3132, hsa-miR-6766-5p, hsa-miR-548bb-3p, hsa-miR-4497, hsa-miR-34b-5p, hsa-miR-4728-5p, hsa-miR-8063, hsa-miR-548aw, hsa-miR-4700-5p, hsa-miR-4259, hsa-miR-6787-3p, hsa-miR-526b-3p, hsa-miR-4441, hsa-miR-4753-3p,
hsa-miR-6883-5p, hsa-miR-211-3p, hsa-miR-296-3p, hsa-miR-6835-3p, hsa-miR-1238-5p, hsa-miR-6831-5p, hsa-miR-3929, hsa-miR-520a-5p, hsa-miR-7109-5p, hsa-miR-497-5p, hsa-miR-5010-5p, hsa-miR-1184, hsa-miR-7703, hsa-miR-4691-3p, hsa-miR-574-3p, hsa-miR-622, hsa-miR-190a-5p, hsa-miR-302f, hsa-miR-5193, hsa-miR-383-5p, hsa-miR-23a-5p, hsa-miR-32-5p, hsa-miR-6799-5p, hsa-miR-761, hsa-miR-3920,
hsa-miR-302c-3p, hsa-miR-548j-3p, hsa-miR-3691-3p, hsa-miR-520d-3p, hsa-miR-548av-5p, hsa-miR-5003-3p, hsa-miR-490-5p, hsa-miR-584-5p, hsa-miR-101-3p, hsa-miR-3150a-3p, hsa-miR-2682-5p, hsa-miR-1285-3p, hsa-miR-670-3p, hsa-miR-4488, hsa-miR-7107-5p, hsa-miR-202-3p, hsa-miR-3188, hsa-miR-129-2-3p, hsa-miR-144-3p, hsa-miR-375-3p, hsa-miR-1249-5p, hsa-miR-6803-5p, hsa-miR-4273, hsa-miR-181c-3p, hsa-miR-5007-5p,
hsa-miR-3612, hsa-miR-374c-3p, hsa-miR-1292-5p, hsa-miR-944, hsa-miR-454-5p, hsa-miR-379-5p, hsa-miR-4649-3p, hsa-miR-6873-5p, hsa-miR-3908, hsa-miR-4446-5p, hsa-miR-3689c, hsa-miR-126-3p, hsa-miR-6793-5p, hsa-miR-126-5p, hsa-miR-6836-5p, hsa-miR-6775-5p, hsa-miR-3664-5p, hsa-miR-133a-3p, hsa-miR-4746-3p, hsa-miR-605-5p, hsa-miR-4426, hsa-miR-568, hsa-miR-6851-3p, hsa-miR-1273h-5p, hsa-miR-449c-5p,
hsa-miR-181a-5p, hsa-miR-1244, hsa-miR-378e, hsa-miR-2861, hsa-miR-422a, hsa-miR-499b-5p, hsa-miR-548ah-3p, hsa-miR-640, hsa-miR-8071, hsa-miR-217-5p, hsa-miR-378a-3p, hsa-miR-657, hsa-miR-548au-5p, hsa-miR-6778-5p, hsa-miR-4745-3p, hsa-miR-4478, hsa-miR-24-3p, hsa-miR-93-3p, hsa-miR-130b-5p, hsa-miR-378b, hsa-miR-6769a-5p, hsa-miR-645, hsa-miR-5585-5p, hsa-miR-652-3p, hsa-miR-3180,
hsa-miR-367-5p, hsa-miR-3614-5p, hsa-miR-323a-3p, hsa-miR-590-3p, hsa-miR-5582-5p, hsa-miR-374c-5p, hsa-miR-494-3p, hsa-miR-619-5p, hsa-miR-4650-3p, hsa-miR-3187-5p, hsa-miR-4655-5p, hsa-miR-151a-5p, hsa-miR-4508, hsa-miR-4695-5p, hsa-miR-661, hsa-miR-4768-5p, hsa-miR-3977, hsa-miR-6852-3p, hsa-miR-378f, hsa-miR-7-2-3p, hsa-miR-4270, hsa-miR-6754-3p, hsa-miR-612, hsa-miR-3690, hsa-miR-4723-3p,
hsa-miR-3689d, hsa-miR-6767-3p, hsa-miR-27a-3p, hsa-miR-6835-5p, hsa-miR-4727-5p, hsa-miR-432-5p, hsa-miR-548ak, hsa-miR-181d-5p, hsa-miR-301a-3p, hsa-miR-195-5p, hsa-miR-548ay-5p, hsa-miR-548ae-5p, hsa-miR-6894-3p, hsa-miR-3196, hsa-miR-3606-5p, hsa-miR-6895-5p, hsa-miR-4524b-5p, hsa-miR-3916, hsa-miR-585-5p, hsa-miR-3122, hsa-miR-3667-3p, hsa-miR-7-5p, hsa-miR-2355-3p, hsa-miR-424-5p, hsa-miR-4739,
hsa-miR-302e, hsa-miR-6081, hsa-miR-548c-3p, hsa-miR-203a-3p, hsa-miR-4714-5p, hsa-miR-3609, hsa-miR-92a-3p, hsa-miR-1343-5p, hsa-miR-6763-3p, hsa-miR-939-3p, hsa-miR-125b-5p, hsa-miR-6758-5p, hsa-miR-134-5p, hsa-miR-519a-3p, hsa-miR-2467-3p, hsa-miR-6727-5p, hsa-miR-4787-5p, hsa-miR-5681a, hsa-miR-1286, hsa-miR-548g-5p, hsa-miR-5197-5p, hsa-miR-141-5p, hsa-miR-4722-3p, hsa-miR-4687-5p, hsa-let-7e-5p,
hsa-miR-4793-3p, hsa-miR-5590-5p, hsa-miR-4634, hsa-miR-26a-5p, hsa-miR-6770-5p, hsa-miR-1234-3p, hsa-miR-298, hsa-miR-30c-2-3p, hsa-miR-6764-3p, hsa-miR-4685-3p, hsa-miR-921, hsa-miR-4707-5p, hsa-miR-5690, hsa-miR-6849-3p, hsa-miR-4763-3p, hsa-miR-6088, hsa-miR-25-5p, hsa-miR-4711-3p, hsa-miR-6790-3p, hsa-miR-377-3p, hsa-miR-3651, hsa-miR-939-5p, hsa-miR-4731-5p, hsa-miR-296-5p, hsa-miR-3116,
hsa-miR-3202, hsa-miR-4683, hsa-miR-103a-2-5p, hsa-miR-578, hsa-miR-6802-3p, hsa-miR-376a-5p, hsa-miR-6821-3p, hsa-miR-3689b-3p, hsa-miR-1277-5p, hsa-miR-4279, hsa-miR-183-5p, hsa-miR-664b-3p, hsa-let-7a-2-3p, hsa-miR-3192-5p, hsa-miR-7160-5p, hsa-miR-6825-5p, hsa-miR-1227-3p, hsa-miR-6777-3p, hsa-miR-100-5p, hsa-miR-6790-5p, hsa-miR-6511a-5p, hsa-miR-519b-3p, hsa-miR-6756-5p, hsa-miR-3622b-3p, hsa-miR-3065-5p,
hsa-miR-6878-5p, hsa-miR-6771-3p, hsa-miR-429, hsa-miR-1251-5p, hsa-miR-4291, hsa-miR-1827, hsa-miR-4521, hsa-miR-596, hsa-miR-3665, hsa-miR-548x-5p, hsa-miR-615-3p, hsa-miR-324-3p, hsa-miR-676-3p, hsa-miR-6730-5p, hsa-miR-192-5p, hsa-miR-320e, hsa-miR-6847-5p, hsa-miR-5699-5p, hsa-miR-544a, hsa-miR-369-3p, hsa-miR-302a-5p, hsa-miR-1304-3p, hsa-miR-6808-5p, hsa-miR-4763-5p, hsa-miR-297,
hsa-miR-6862-3p, hsa-miR-548bb-5p, hsa-miR-4421, hsa-miR-767-5p, hsa-miR-450a-1-3p, hsa-miR-486-5p, hsa-miR-4325, hsa-let-7g-3p, hsa-miR-196a-3p, hsa-miR-378c, hsa-miR-223-5p, hsa-miR-615-5p, hsa-miR-4471, hsa-miR-7855-5p, hsa-miR-676-5p, hsa-miR-9-5p, hsa-miR-1224-3p, hsa-miR-6781-5p, hsa-miR-619-3p, hsa-miR-29b-1-5p, hsa-miR-199a-5p, hsa-miR-567, hsa-miR-4500, hsa-miR-33a-5p, hsa-miR-514b-3p,
hsa-miR-205-3p, hsa-miR-1180-5p, hsa-miR-6791-3p, hsa-miR-30d-5p, hsa-miR-301a-5p, hsa-miR-3199, hsa-miR-922, hsa-miR-19a-5p, hsa-miR-520h, hsa-miR-1914-3p, hsa-miR-122-5p, hsa-miR-877-3p, hsa-miR-203a-5p, hsa-miR-4448, hsa-miR-501-3p, hsa-miR-5586-3p, hsa-miR-6833-3p, hsa-miR-4435, hsa-miR-519d-3p, hsa-miR-744-5p, hsa-miR-193a-3p, hsa-miR-6816-5p, hsa-miR-6504-3p, hsa-miR-379-3p, hsa-miR-30c-1-3p,
hsa-miR-6512-3p, hsa-miR-4765, hsa-miR-766-3p, hsa-miR-525-5p, hsa-miR-95-5p, hsa-miR-940, hsa-miR-4295, hsa-miR-6728-3p, hsa-miR-146a-3p, hsa-miR-200b-3p, hsa-miR-504-5p, hsa-miR-9-3p, hsa-miR-23a-3p, hsa-miR-548aj-5p, hsa-miR-6881-5p, hsa-miR-4301, hsa-miR-4533, hsa-miR-1267, hsa-miR-559, hsa-miR-4716-5p, hsa-miR-6858-5p, hsa-miR-6851-5p, hsa-miR-6732-3p, hsa-miR-4434, hsa-miR-8485,
hsa-miR-34a-5p, hsa-miR-576-5p, hsa-miR-6843-3p, hsa-miR-4516, hsa-miR-651-3p, hsa-miR-96-5p, hsa-miR-196b-5p, hsa-miR-3924, hsa-miR-7978, hsa-miR-646, hsa-miR-7977, hsa-miR-519e-5p, hsa-miR-5692b, hsa-miR-1226-3p, hsa-miR-5089-5p, hsa-miR-3149, hsa-miR-6794-3p, hsa-miR-548m, hsa-miR-98-5p, hsa-miR-515-5p, hsa-miR-3150b-3p, hsa-miR-8082, hsa-miR-150-5p, hsa-miR-5584-3p, hsa-miR-4458,
hsa-miR-1538, hsa-miR-5001-3p, hsa-miR-631, hsa-miR-6796-3p, hsa-miR-1229-5p, hsa-miR-4698, hsa-miR-503-5p, hsa-miR-4784, hsa-miR-4684-5p, hsa-miR-6847-3p, hsa-miR-4290, hsa-miR-491-5p, hsa-miR-526b-5p, hsa-miR-218-2-3p, hsa-miR-21-5p, hsa-miR-6780a-5p, hsa-miR-4755-3p, hsa-miR-3661, hsa-miR-4776-3p, hsa-miR-6884-5p, hsa-miR-548aq-5p, hsa-miR-2467-5p, hsa-miR-3134, hsa-miR-548as-5p, hsa-miR-27b-3p,
hsa-miR-132-3p, hsa-miR-4507, hsa-miR-510-3p, hsa-miR-330-3p, hsa-miR-383-3p, hsa-miR-487b-3p, hsa-miR-363-3p, hsa-miR-5696, hsa-miR-548ad-3p, hsa-miR-30c-5p, hsa-miR-3678-3p, hsa-miR-3926, hsa-miR-4510, hsa-miR-6736-3p, hsa-miR-222-3p, hsa-miR-3180-3p, hsa-miR-6826-3p, hsa-miR-7114-5p, hsa-miR-6875-5p, hsa-miR-6754-5p, hsa-miR-197-5p, hsa-miR-6893-5p, hsa-miR-4311, hsa-miR-130a-3p, hsa-miR-650,
hsa-miR-6078, hsa-miR-410-3p, hsa-miR-329-3p, hsa-miR-3672, hsa-miR-4481, hsa-miR-764, hsa-miR-4330, hsa-miR-653-5p, hsa-miR-4770, hsa-miR-658, hsa-miR-5009-5p, hsa-miR-1285-5p, hsa-miR-5580-3p, hsa-miR-6868-3p, hsa-miR-548x-3p, hsa-miR-6857-5p, hsa-miR-519d-5p, hsa-miR-335-5p, hsa-miR-6894-5p, hsa-miR-4287, hsa-miR-3658, hsa-miR-4525, hsa-miR-6855-5p, hsa-miR-6778-3p, hsa-miR-3925-3p,
hsa-miR-1275, hsa-miR-5011-5p, hsa-miR-214-5p, hsa-miR-665, hsa-miR-873-5p, hsa-miR-1321, hsa-miR-5197-3p, hsa-miR-5694, hsa-miR-4528, hsa-miR-6890-5p, hsa-miR-4646-5p, hsa-miR-199b-5p, hsa-miR-425-5p, hsa-miR-769-5p, hsa-miR-3928-3p, hsa-miR-548i, hsa-miR-548am-3p, hsa-miR-6832-3p, hsa-miR-3145-5p, hsa-miR-1225-3p, hsa-miR-1468-3p, hsa-miR-3138, hsa-miR-92b-3p, hsa-miR-6866-3p, hsa-miR-591,
hsa-miR-1276, hsa-miR-4692, hsa-miR-3659, hsa-miR-663a, hsa-miR-548c-5p, hsa-miR-4661-3p, hsa-miR-377-5p, hsa-miR-3619-5p, hsa-miR-198, hsa-miR-1-5p, hsa-miR-6086, hsa-miR-4530, hsa-miR-93-5p, hsa-miR-5571-5p, hsa-miR-4268, hsa-miR-514a-3p, hsa-miR-7111-3p, hsa-miR-548o-5p, hsa-miR-548g-3p, hsa-miR-6736-5p, hsa-miR-6807-5p, hsa-miR-4263, hsa-miR-16-5p, hsa-miR-433-5p, hsa-miR-520e-3p,
hsa-miR-1291, hsa-miR-3119, hsa-miR-367-3p, hsa-miR-148a-5p, hsa-miR-6793-3p, hsa-miR-204-3p, hsa-miR-3671, hsa-miR-6760-5p, hsa-miR-302b-5p, hsa-miR-4323, hsa-miR-8084, hsa-miR-890, hsa-miR-4537, hsa-miR-6784-3p, hsa-miR-5090, hsa-miR-6871-5p, hsa-miR-4797-5p, hsa-miR-498-5p, hsa-miR-92a-2-5p, hsa-miR-4640-5p, hsa-miR-623, hsa-miR-6515-3p, hsa-miR-593-3p, hsa-miR-454-3p, hsa-miR-15a-5p,
hsa-miR-30b-5p, hsa-miR-4693-3p, hsa-miR-23b-5p, hsa-miR-4645-3p, hsa-miR-185-5p, hsa-miR-5689, hsa-miR-607, hsa-miR-4668-5p, hsa-let-7g-5p, hsa-miR-532-3p, hsa-miR-18b-5p, hsa-miR-5698, hsa-miR-5688, hsa-miR-4534, hsa-miR-146a-5p, hsa-miR-6747-3p, hsa-miR-4289, hsa-miR-130b-3p, hsa-miR-6775-3p, hsa-miR-200b-5p, hsa-miR-6127, hsa-miR-1909-3p, hsa-miR-153-5p, hsa-miR-4418, hsa-miR-3646,
hsa-miR-4485-5p, hsa-miR-4424, hsa-miR-4738-3p, hsa-miR-4735-5p, hsa-miR-495-3p, hsa-miR-6817-3p, hsa-miR-4781-5p, hsa-miR-675-3p, hsa-miR-10a-5p, hsa-miR-302b-3p, hsa-miR-548d-5p, hsa-miR-517-5p, hsa-let-7i-5p, hsa-miR-579-3p, hsa-miR-488-3p, hsa-miR-26b-5p, hsa-miR-4781-3p, hsa-miR-5587-3p, hsa-miR-1253, hsa-miR-505-3p, hsa-miR-361-5p, hsa-miR-1915-5p, hsa-miR-6779-3p, hsa-miR-190b-5p, hsa-miR-548y,
hsa-miR-4486, hsa-miR-20b-5p, hsa-miR-147a, hsa-miR-4653-5p, hsa-miR-206, hsa-miR-598-5p, hsa-miR-711, hsa-miR-3175, hsa-miR-142-5p, hsa-miR-6783-3p, hsa-miR-1910-3p, hsa-miR-6514-3p, hsa-miR-583, hsa-miR-548av-3p, hsa-miR-6513-5p, hsa-miR-3187-3p, hsa-miR-8061, hsa-miR-6777-5p, hsa-miR-3617-3p, hsa-miR-4523, hsa-let-7c-5p, hsa-miR-3179, hsa-miR-1228-5p, hsa-miR-19a-3p, hsa-miR-6774-5p,
hsa-miR-6811-3p, hsa-miR-6780b-3p, hsa-miR-6077, hsa-miR-149-3p, hsa-miR-16-1-3p, hsa-miR-4756-5p, hsa-miR-424-3p, hsa-miR-3915, hsa-miR-224-5p, hsa-miR-874-5p, hsa-miR-3652, hsa-miR-504-3p, hsa-miR-4716-3p, hsa-miR-4451, hsa-miR-484, hsa-miR-4719, hsa-miR-6801-5p, hsa-miR-3197, hsa-miR-6807-3p, hsa-miR-155-5p, hsa-miR-190a-3p, hsa-miR-758-5p, hsa-miR-616-3p, hsa-miR-4524a-5p, hsa-miR-128-2-5p,
hsa-miR-8059, hsa-miR-6818-3p, hsa-miR-221-3p, hsa-miR-4499, hsa-miR-548aj-3p, hsa-miR-6752-5p, hsa-miR-4515, hsa-miR-7110-3p, hsa-miR-4726-5p, hsa-miR-6742-3p, hsa-miR-4768-3p, hsa-miR-148a-3p, hsa-miR-1915-3p, hsa-miR-339-5p, hsa-miR-508-5p, hsa-miR-7159-5p, hsa-miR-5189-5p, hsa-miR-1912-3p, hsa-miR-326, hsa-miR-363-5p, hsa-miR-6892-3p, hsa-miR-451b, hsa-miR-655-3p, hsa-miR-6871-3p, hsa-miR-1305,
hsa-miR-4703-3p, hsa-miR-4689, hsa-miR-6511b-3p, hsa-miR-3615, hsa-miR-3135b, hsa-miR-214-3p, hsa-miR-29a-5p, hsa-miR-5002-3p, hsa-miR-15b-5p, hsa-miR-3622a-3p, hsa-miR-6880-5p, hsa-miR-548l, hsa-miR-4284, hsa-miR-6838-5p, hsa-miR-96-3p, hsa-miR-4314, hsa-miR-4712-3p, hsa-miR-3529-5p, hsa-miR-6511a-3p, hsa-miR-1262, hsa-miR-3529-3p, hsa-miR-29b-3p, hsa-miR-6731-5p, hsa-miR-551b-5p, hsa-miR-302a-3p,
hsa-miR-187-3p, hsa-miR-548ar-5p, hsa-miR-4766-5p, hsa-miR-3157-5p, hsa-miR-548aq-3p, hsa-miR-299-3p, hsa-miR-942-5p, hsa-miR-1233-3p, hsa-miR-3662, hsa-miR-3934-5p, hsa-miR-493-3p, hsa-miR-4659b-5p, hsa-miR-6861-5p, hsa-miR-6133, hsa-miR-6130, hsa-miR-548ab, hsa-miR-3622b-5p, hsa-miR-5703, hsa-miR-374b-5p, hsa-miR-106b-5p, hsa-miR-485-5p, hsa-miR-7156-5p, hsa-miR-648, hsa-miR-520c-3p, hsa-miR-320c,
hsa-miR-7112-5p, hsa-miR-125a-5p, hsa-miR-4267, hsa-miR-6720-5p, hsa-miR-1293, hsa-miR-552-3p, hsa-miR-5692a, hsa-miR-3126-5p, hsa-miR-942-3p, hsa-miR-19b-3p, hsa-miR-28-5p, hsa-miR-4429, hsa-miR-4514, hsa-miR-6089, hsa-miR-4710, hsa-miR-4252, hsa-miR-197-3p, hsa-miR-548s, hsa-miR-1270, hsa-miR-6859-5p, hsa-miR-4505, hsa-miR-138-5p, hsa-miR-548ar-3p, hsa-miR-542-3p, hsa-miR-520b-3p,
hsa-miR-554, hsa-miR-620, hsa-miR-374a-3p, hsa-miR-4483, hsa-miR-4662a-3p, hsa-miR-6850-3p, hsa-miR-6812-3p, hsa-miR-4673, hsa-miR-6776-3p, hsa-miR-8085, hsa-miR-6739-5p, hsa-miR-5000-3p, hsa-miR-4693-5p, hsa-miR-6829-3p, hsa-miR-1470, hsa-miR-6832-5p, hsa-miR-3620-3p, hsa-miR-5699-3p, hsa-miR-887-5p, hsa-miR-320a-3p, hsa-miR-744-3p, hsa-miR-6890-3p, hsa-miR-186-5p, hsa-miR-7847-3p, hsa-miR-30b-3p,
hsa-miR-3927-3p, hsa-miR-548h-5p, hsa-miR-548ad-5p, hsa-miR-1281, hsa-miR-1252-3p, hsa-miR-6824-3p, hsa-miR-4780, hsa-miR-4450, hsa-miR-3679-3p, hsa-miR-219b-3p, hsa-miR-4722-5p, hsa-miR-6864-3p, hsa-miR-302d-3p, hsa-miR-4701-5p, hsa-miR-362-3p, hsa-miR-548a-3p, hsa-miR-4758-5p, hsa-miR-6856-5p, hsa-miR-3123, hsa-miR-146b-3p, hsa-miR-548d-3p, hsa-miR-301b-3p, hsa-miR-3183, hsa-miR-151b, hsa-let-7a-5p,
hsa-miR-5787, hsa-miR-519c-3p, hsa-miR-6506-5p, hsa-miR-629-3p, hsa-miR-6848-3p, hsa-miR-6776-5p, hsa-miR-29a-3p, hsa-miR-4749-5p, hsa-miR-1238-3p, hsa-miR-99a-5p, hsa-miR-6733-3p, hsa-miR-128-3p, hsa-miR-3135a, hsa-miR-6788-5p, hsa-miR-125a-3p, hsa-miR-4733-5p, hsa-miR-4658, hsa-miR-193b-5p, hsa-miR-4517, hsa-miR-4726-3p, hsa-miR-4667-5p, hsa-miR-6860, hsa-miR-328-3p, hsa-miR-3919, hsa-miR-4747-5p,
hsa-miR-4639-3p, hsa-miR-3174, hsa-miR-718, hsa-miR-571, hsa-miR-8058, hsa-miR-200c-3p, hsa-miR-30e-5p, hsa-miR-4715-3p, hsa-miR-4659a-5p, hsa-miR-6859-3p, hsa-miR-873-3p, hsa-miR-6510-5p, hsa-miR-4276, hsa-miR-4690-5p, hsa-miR-6845-3p, hsa-miR-660-3p, hsa-miR-3191-5p, hsa-miR-548w, hsa-miR-522-3p, hsa-miR-3689a-3p, hsa-miR-4642, hsa-miR-1260b, hsa-miR-548ap-5p, hsa-miR-6882-5p, hsa-miR-6857-3p,
hsa-miR-3663-5p, hsa-miR-6734-3p, hsa-miR-6134, hsa-miR-8089, hsa-miR-3125, hsa-miR-663b, hsa-miR-4524a-3p, hsa-miR-3121-3p, hsa-miR-186-3p, hsa-miR-545-5p, hsa-miR-182-5p, hsa-let-7b-5p, hsa-miR-5682, hsa-miR-1207-5p, hsa-miR-6891-5p, hsa-miR-513a-5p, hsa-miR-670-5p, hsa-miR-6774-3p, hsa-miR-4436a, hsa-miR-181c-5p, hsa-miR-200a-3p, hsa-miR-6733-5p, hsa-miR-6751-5p, hsa-miR-4467, hsa-miR-5008-5p,
hsa-miR-675-5p, hsa-miR-6129, hsa-miR-6727-3p, hsa-miR-4789-5p, hsa-miR-935, hsa-miR-423-3p, hsa-miR-4775, hsa-let-7f-5p, hsa-miR-5196-5p, hsa-miR-320d, hsa-miR-378d, hsa-miR-106a-5p, hsa-miR-3613-3p, hsa-miR-1245b-3p, hsa-miR-20a-5p, hsa-miR-6132, hsa-miR-6740-3p, hsa-miR-1205, hsa-miR-30a-3p, hsa-miR-5194, hsa-miR-505-5p, hsa-miR-205-5p, hsa-miR-877-5p, hsa-miR-8052, hsa-miR-6501-3p,
hsa-miR-6836-3p, hsa-miR-6797-5p, hsa-miR-6752-3p, hsa-miR-6785-5p, hsa-miR-5583-3p, hsa-miR-3909, hsa-miR-6889-5p, hsa-miR-145-5p, hsa-miR-6795-3p, hsa-miR-4761-5p, hsa-miR-128-1-5p, hsa-miR-1233-5p, hsa-miR-4645-5p, hsa-miR-7856-5p, hsa-miR-4779, hsa-miR-520g-3p, hsa-miR-6763-5p, hsa-miR-5582-3p, hsa-miR-4778-3p, hsa-miR-634, hsa-miR-7106-5p, hsa-miR-1304-5p, hsa-miR-6840-3p, hsa-miR-4637, hsa-miR-574-5p,
hsa-miR-3185, hsa-miR-6759-5p, hsa-miR-4423-3p, hsa-miR-492, hsa-miR-3155b, hsa-miR-6069, hsa-miR-4468, hsa-miR-3940-5p, hsa-miR-502-3p, hsa-miR-6516-5p, hsa-miR-6870-3p, hsa-miR-26b-3p, hsa-miR-6131, hsa-miR-4733-3p, hsa-miR-539-5p, hsa-miR-200a-5p, hsa-miR-2681-3p, hsa-miR-6499-3p, hsa-miR-8072, hsa-miR-409-3p, hsa-miR-548ae-3p, hsa-miR-184, hsa-miR-141-3p, hsa-miR-588, hsa-miR-4695-3p,
hsa-miR-4678, hsa-miR-143-3p, hsa-miR-374b-3p, hsa-miR-6502-3p, hsa-miR-3200-5p, hsa-miR-301b-5p, hsa-miR-3120-3p, hsa-miR-218-5p, hsa-miR-6869-5p, hsa-miR-6745, hsa-miR-6769b-5p, hsa-miR-34b-3p, hsa-miR-4697-5p, hsa-miR-372-3p, hsa-miR-509-5p, hsa-miR-548z, hsa-miR-5587-5p, hsa-miR-18a-3p, hsa-miR-6867-5p, hsa-miR-4428, hsa-miR-196a-5p, hsa-miR-320b, hsa-miR-668-5p, hsa-miR-2115-5p, hsa-miR-5584-5p,
hsa-miR-3156-3p, hsa-miR-378h, hsa-miR-6779-5p, hsa-miR-8083, hsa-miR-518c-5p, hsa-miR-654-3p, hsa-miR-4662a-5p, hsa-miR-3162-3p, hsa-miR-124-3p, hsa-miR-4536-5p, hsa-miR-3152-3p, hsa-miR-5695, hsa-miR-4430, hsa-miR-548j-5p, hsa-miR-193b-3p, hsa-miR-107, hsa-miR-5692c, hsa-miR-6848-5p, hsa-miR-29c-3p, hsa-miR-1179, hsa-miR-548e-5p, hsa-miR-373-3p, hsa-miR-6780a-3p, hsa-miR-1279, hsa-miR-378a-5p,
hsa-miR-1908-5p, hsa-miR-509-3-5p, hsa-miR-1976, hsa-miR-129-5p, hsa-miR-548h-3p, hsa-miR-4706, hsa-miR-140-3p, hsa-miR-7110-5p, hsa-miR-211-5p, hsa-miR-4433a-3p, hsa-miR-6876-5p, hsa-miR-4647, hsa-miR-6805-5p, hsa-miR-137-3p, hsa-miR-6748-5p, hsa-miR-6839-3p, hsa-miR-6881-3p, hsa-miR-378i, hsa-miR-7-1-3p, hsa-miR-6887-3p, hsa-miR-4786-5p, hsa-miR-204-5p, hsa-miR-6769b-3p, hsa-miR-6842-5p, hsa-miR-548ao-5p,
hsa-miR-548f-5p, hsa-miR-2110, hsa-miR-6765-5p, hsa-miR-1-3p, hsa-miR-224-3p, hsa-miR-3975, hsa-miR-181b-5p, hsa-miR-330-5p, hsa-miR-4750-3p, hsa-miR-4286, hsa-miR-548a-5p, hsa-miR-3163, hsa-miR-6501-5p, hsa-miR-548am-5p, hsa-miR-7845-5p, hsa-miR-3159, hsa-miR-3124-3p, hsa-miR-6738-5p, hsa-miR-7114-3p, hsa-miR-455-3p, hsa-miR-3200-3p, hsa-miR-483-3p, hsa-miR-101-5p, hsa-miR-10a-3p, hsa-miR-4257,
hsa-miR-199a-3p, hsa-miR-580-3p, hsa-miR-4665-5p, hsa-miR-1343-3p, hsa-miR-3153, hsa-miR-3921, hsa-miR-635, hsa-miR-6873-3p, hsa-miR-3941, hsa-miR-6738-3p, hsa-miR-4764-5p, hsa-miR-1288-3p, hsa-miR-548b-5p, hsa-let-7d-5p, hsa-miR-4476, hsa-miR-30a-5p, hsa-miR-6794-5p, hsa-miR-216a-3p, hsa-miR-6809-3p, hsa-miR-6079, hsa-miR-374a-5p, hsa-miR-8054, hsa-miR-6739-3p, hsa-miR-4318, hsa-miR-3155a,
hsa-miR-4484, hsa-miR-17-5p, hsa-miR-633, hsa-miR-1237-5p, hsa-miR-3170, hsa-miR-1825, hsa-miR-548az-3p, hsa-miR-577, hsa-miR-4302, hsa-miR-4745-5p, hsa-miR-1295b-5p, hsa-miR-548ac, hsa-miR-4728-3p, hsa-miR-4423-5p, hsa-miR-1236-5p, hsa-miR-6500-3p, hsa-miR-1301-3p, hsa-miR-548k, hsa-miR-3960, hsa-miR-520a-3p, hsa-miR-23b-3p, hsa-miR-325, hsa-miR-302d-5p, hsa-miR-4495, hsa-miR-6764-5p,
hsa-miR-4443, hsa-miR-4709-3p, hsa-miR-412-3p, hsa-miR-6846-5p, hsa-miR-4701-3p, hsa-miR-106a-3p, hsa-miR-627-3p, hsa-miR-6720-3p, hsa-miR-5003-5p, hsa-miR-339-3p, hsa-miR-4668-3p, hsa-miR-1252-5p, hsa-miR-5093, hsa-miR-766-5p, hsa-miR-4317, hsa-miR-5693, hsa-miR-135a-3p, hsa-miR-3173-3p, hsa-miR-6073, hsa-miR-138-2-3p, hsa-miR-5590-3p, hsa-miR-3688-3p, hsa-miR-3622a-5p, hsa-miR-6787-5p, hsa-miR-6875-3p,
hsa-miR-3666, hsa-miR-5680, hsa-miR-625-5p, hsa-miR-380-3p, hsa-miR-4760-5p, hsa-miR-4662b, hsa-miR-3681-3p, hsa-miR-433-3p, hsa-miR-4254, hsa-miR-6165, hsa-miR-188-5p, hsa-miR-548ax, hsa-miR-3913-5p, hsa-miR-140-5p, hsa-miR-500a-5p, hsa-miR-4762-5p, hsa-miR-892a, hsa-miR-421, hsa-miR-411-3p, hsa-miR-4772-3p, hsa-miR-6757-5p, hsa-miR-590-5p
